Organism: Mus musculus
Source: Mouse Genome Informatics, Mammalian Phenotype annotations of single-gene genotypes

Genes whose perturbation gives this phenotype (12):
- Pdpn (podoplanin): Pdpn<tm1Acgg>/Pdpn<tm1Acgg> PMID:18265012
- Cited2 (Cbp/p300-interacting transactivator, with Glu/Asp-rich carboxy-terminal domain, 2): Cited2<tm1Ycy>/Cited2<tm1Ycy> PMID:12149478
- Nprl3 (nitrogen permease regulator-like 3): Nprl3<tm1.1Drhi>/Nprl3<tm1.1Drhi> PMID:22538705
- Mgrn1 (mahogunin, ring finger 1): Mgrn1<md-nc>/Mgrn1<md-nc> PMID:17075880; Mgrn1<md-2J>/Mgrn1<md-2J> PMID:17075880
- b2b635Clo: b2b635Clo/b2b635Clo PMID:28530678
- Ackr3 (atypical chemokine receptor 3): Ackr3<tm1.1Twb>/Ackr3<tm1.1Twb> PMID:21246655
- Megf8 (multiple EGF-like-domains 8): Megf8<hlb611>/Megf8<hlb611> PMID:18043505
- Lefty2 (left-right determination factor 2): Lefty2<tm2Hmd>/Lefty2<tm2Hmd> PMID:11703930
- Hspg2 (perlecan (heparan sulfate proteoglycan 2)): Hspg2<tm1Ref>/Hspg2<tm1Ref> PMID:12818570
- Pitx2 (paired-like homeodomain transcription factor 2): Pitx2<tm1Kki>/Pitx2<tm1Kki> PMID:10572050
- Ece1 (endothelin converting enzyme 1): Ece1<tm1Reh>/Ece1<tm1Reh> PMID:10811845
- Cfc1 (cryptic, EGF-CFC family member 1): Cfc1<tm1Cbm>/Cfc1<tm1Cbm> PMID:10574770

Further genes annotated to more specific terms (276):
Cplane2, Sinhcaf, Ptcra, Mmp21, Dvl3, Baz1b, Carm1, Foxj1, Kif7, Mirc1, Ednra, Dnm2, Smad7, b2b1436Clo, Ift88, b2b576Clo, Luzp1, Dnai1, Ndst1, b2b1298Clo, Edn1, Anks6, Pigv, Robo1, b2b1249Clo,
Lrp2, Pnn, Zfpm2, Tcf7l2, Setd5, b2b2140Clo, Ate1, b2b1963Clo, Cc2d2a, Nat8f5, b2b1801.2Clo, Adamts3, Adamts6, b2b508Clo, b2b1827Clo, Zic2, Col4a2, b2b386.1Clo, b2b773Clo, Aldh1a2, Pcnt, Pdgfrb, Bmpr2, Daw1, tga,
Jmjd6, Adam19, B9d2, Ptk7, b2b1430Clo, Kctd15, Qrich1, b2b251Clo, Pierce1, Psme4, Rbpms, Pbx1, Chtop, Qsox1, Ltbp1, Dhx35, b2b1700Clo, b2b1432Clo, b2b954Clo, b2b1625Clo, Invs, Morc2a, Nek8, Ccdc39, Psph,
Nodal, Bmp10, hlb549, Vegfa, Gata3, b2b540Clo, Bicc1, Pax3, b2b2101Clo, Ephb4, b2b2110.1Clo, Sox11, Nf1, b2b134Clo, b2b1835Clo, Hhex, b2b1163Clo, Pcsk6, Flna, Cimap3, b2b2110Clo, Snx17, Jarid2, b2b2463Clo, b2b1709Clo,
Amn, Sh3pxd2a, Wdpcp, Prickle1, Dvl2, Tll1, Meis2, Odad2, Matr3, Smg9, Zbtb14, Hectd1, b2b942Clo, b2b191Clo, Mks1, Ift140, Mrtfb, Atp11a, Sec24b, Sema3c, Acvr2b, Zfp366, Fgfr2, b2b383Clo, Gpc3,
Wdr11, Wnt5a, Fgf15, Cplane1, Crkl, Tpbpa, Fuz, Tab1, b2b2153Clo, Sufu, b2b972Clo, Arid2, b2b2350Clo, b2b1511Clo, Phc1, b2b3260Clo, b2b2153.1Clo, Chrd, Ssr1, b2b1146Clo, Dnah5, b2b1723Clo, Wdfy3, b2b2012.1Clo, Foxh1,
Hey2, Brd2, Psen1, Nrp1, b2b243.1Clo, b2b2025.2Clo, Mosmo, Jun, Npat, Parva, Ciroz, Rere, Ssr2, b2b2815Clo, b2b2739Clo, Ermp1, Cntrl, b2b227Clo, Cirsr, l11Jus16, Smad6, Slit2, Atg16l1, b2b1929Clo, Gldc,
Kat6a, Dnaaf4, Slit3, Plxnd1, b2b1200Clo, b2b2588Clo, Rdh10, Pkd1, b2b1801Clo, b2b3260.2Clo, b2b2696Clo, Tulp4, b2b977Clo, Rpgrip1l, b2b997Clo, Ift74, Cep290, Bicra, Nkx2-5, Sox4, Dhrs3, Gja5, Rpl5, b2b940Clo, b2b2736Clo,
b2b2012Clo, Dock1, Ift25, Gata4, b2b1876Clo, b2b1854Clo, Tbx1, Pax9, Ptpn11, Ccp110, Hoxa1, b2b1879Clo, Pcsk5, Pskh1, b2b2736.2Clo, Patz1, Ift27, b2b1297Clo, Ets1, Daam1, b2b1060Clo, b2b2059Clo, Rxra, Prdm1, Dnah11,
Actn4, b2b2187Clo, b2b2459Clo, Mecom, b2b1511.1Clo, Myh10, Dctn5, Gdf1, Evl, Fbln1, Tgfb2, b2b2362Clo, Zic3, Cert1, b2b2821Clo, Tbc1d32, Mapk7, b2b1519Clo, Tfap2a, Hic2, Lama5, b2b2966Clo, Ap2b1, b2b243Clo, Hoxa3,
Shroom3, b2b464Clo, Cfap53, H13, Ltap1, Ror2, Ntf3, Smarca4, b2b2696.1Clo, Foxp1, b2b3077Clo, b2b2025Clo, Tgfbr3, Trip11, Tmem67, Aip, b2b246Clo, Drc1, Cyp2c23, b2b2289Clo, Vangl2, Gbx2, b2b1941Clo, Lefty1, Nxn,
Pds5a

Phenotype: abnormal heart and great artery attachment
any anomaly in the in the position or pattern of the connection site of the heart to any of the great arteries, including the pulmonary artery and aorta
Identifier: MP:0010426
Parent terms: is a abnormal heart and great vessel attachment
Child terms with annotated genes: overriding aortic valve (71); double outlet right ventricle (215); persistent truncus arteriosus (84); transposition of great arteries (62); double outlet left ventricle (3)
